microRNA set: cytoskeletal rearrangement involved in phagocytosis, engulfment (GO:0060097)
Species: Homo sapiens
Database: miEAA, GO Annotations indirect mature

microRNAs (1):
- hsa-miR-4282
